# PMC5452392-13058 2017 854 MOESM3 ESM.xlsx-Table S7-Variants Within GWAS Blocks Control MAF 0 01 Case MAF Control MAF Within Gwas Breast Cancer Regions Deleteious Score 0 5 MAF

Organism: Homo sapiens
Source: Enrichr library Rummagene transcription factors
Set type: gene sets mined from supplementary tables of open-access papers
Resource: https://rummagene.com/

Genes (229):
AAR2, ABHD8, ACO2, ACSS2, ADAM30, ADO, ADSL, AIP, AMPD1, ANKLE1, ANO8, AP1B1, ARG2, ARHGEF5, ARL2, ARRDC2, ATG2A, B3GNT3, BATF2, BBS1, BCL2L15, BRCA2, BRD9, BRMS1, CABP2,
CABP4, CAPN1, CARNS1, CASZ1, CATSPER1, CCDC124, CCDC157, CCDC87, CCS, CD248, CDC42BPG, CENPS, CENPS-CORT, CEP250, CEP72, CHST9, CILP2, CLEC18A, CLEC18B, CLEC18C, CLPTM1L, CLSTN1, CNBD2, COL1A1, COLGALT1,
COMP, CORO1B, CPNE1, CRISPLD1, CRTC1, CTSW, CYP2D6, CYP2D7, DDX49, DENND2C, DESI1, DFFA, DHTKD1, DNAJB7, DNAJC1, DPP3, DUSP18, ECHDC3, EHBP1L1, EIF1AD, ELL, EMB, EMID1, EP300, EPB41L1,
ERGIC3, FBN1, FCHO1, FGFR2, FKBP8, GAS2L1, GDF1, GDF5, GGT7, GHR, GMIP, GPR152, GRIK1, GRK2, GSS, HAPLN4, HNF4G, IFI30, JAK3, KCNH7, KCNN4, KIF1B, KLC2, KRTAP5-10, KRTAP5-2,
KRTAP5-4, KRTAP5-5, KRTAP5-7, L3MBTL2, LIF, LRRN2, LSP1, LTBP3, MAGI3, MAP1S, MAP3K11, MAP3K20, MCUR1, MEI1, MIER3, MRPS30, MRTFA, MTMR3, MVB12A, MYH7B, MYO9B, NAALADL1, NDUFA13, NDUFA6, NDUFV1,
NEFH, NEK10, NF2, NIBAN3, NIM1K, NIPSNAP1, NNT, NOBOX, NOL7, NOTCH2, NXNL1, OLFML3, OR2A25, OR2A5, OSBP2, PBX4, PC, PCNX3, PDE4C, PDE4DIP, PELI3, PES1, PGD, PHF20, PIGU,
PIK3C2B, PIK3R2, PIP4K2A, PLEKHH1, PMM1, POLD4, PPA2, PPP1CA, PPP1R15B, PROCR, PTPN22, RAD51B, RAD9A, RAPGEF4, RBM12, RDH12, RELA, RIN1, RNASEH2C, ROPN1L, SACK1C, SEC14L2, SEC14L3, SEC14L4, SF3A1,
SF3B2, SGCA, SGSM3, SIPA1, SIRT5, SLC12A7, SLC25A17, SLC25A45, SLC5A5, SLC6A18, SLC6A19, SLC9A3, SMDT1, SMG9, SPAG4, SPTBN2, SREBF2, SSH3, SUGP1, SYT12, SYT6, SYT8, SYVN1, TBC1D10A, TBC1D10C,
TBX10, TCAF1, TET2, THOC5, TM6SF2, TM7SF2, TMEM134, TMEM161A, TMEM201, TNRC6B, TOB2, TP53INP2, TPK1, TPPP, TRIP13, TSPAN2, TTK, UNC13A, USE1, USHBP1, XPNPEP3, ZC3H7B, ZDHHC11, ZDHHC11B, ZDHHC24,
ZFHX4, ZFYVE26, ZMAT5, ZNF365

Study: PMC5452392
